Organism: Mus musculus
Source: miEAA, GO Annotations indirect mature

microRNAs (4):
mmu-miR-342-3p, mmu-miR-377-3p, mmu-miR-1942, mmu-miR-133a-3p

microRNA set: positive regulation of potassium:proton exchanging ATPase activity (GO:1904453)
